RFX3 (regulatory factor X3)
Homo sapiens, ChEA3 tissue library, brain

Content: genes co-expressed with the factor in samples of this tissue

Co-expressed genes (300):
ZMYM2 FZD3 MIB1 TAOK1 CHD9 PGAP1 BNIP3L ITGB8 OGA ZNF638 CEP170 TTC3 TIGD1 SESN3 ZNF292 PDE4D TCF4 ROBO2 DDX6 KLHL24 PHIP KIDINS220 FAM171B DNAJC10 EIF4E
PTPRG WSB1 PCMTD1 MED13 PPP1R12A ROBO1 RIMKLB JMJD1C PPIP5K2 CFAP69 TOP2B UBA6 CSNK1A1 PCM1 SPAG9 HEATR5A FSIP2 PCMTD2 XPO1 ZBTB10 SNX13 REV3L BIRC6 FNBP1L KLHL28
NBEA ORC4 TMEM182 ZNF91 PCDHA4 RDH16 AL023806.1 ARHGAP5 SACS HMGCS1 LCLAT1 TP53BP1 SF3B1 ATF2 MYEF2 MAGI1 MARCHF6 RO60 SSBP2 KMT2C MOB1B LRP6 PIKFYVE SFT2D2 EDNRB
LDHAL6CP ASTN2 DOCK7 HAPSTR1 MMP16 MATR3 HTN1 SEPTIN7 CTD-2554C21.2 SUB1 ZNF532 MAP2 TET2 SOX9 ZSCAN30 DZIP3 QKI RUFY3 SP3 NFIA UGGT2 BAZ2B ARID1B ZNF117 ZNF451
ASB3 POGZ ZNF518A KANSL1L TNKS PHC3 PTPRZ1 SSR1 DDX5 ALG10B DENND5B APOL4 FGD4 CBX5 MORC4 GADL1 GNB4 RPAP2 ADGRL3 ADGRV1 MRPL42 ZDBF2 AKAP13 OGT FRK
XPR1 ALPK1 CKAP5 KPNA5 ALMS1 ABCC9 RLIM FAM241A PTPRO FAT3 CYSLTR1 ZNF460 FAT1 SETBP1 THUMPD1 TASOR C6orf62 ARHGAP15 CTNND1 RANBP2 SMCHD1 KLF12 OPHN1 ABCA1 DYNC2H1
RP11-124L9.2 SPATA6L KMT2E N4BP2L2 PUS7L PTAR1 CREB1 PPP6R3 PUM2 POLR2B BLOC1S6 KCNE4 MACF1 PDS5B DNAH7 PON2 AFF4 CLN5 AKR1B15 MPDZ ANKFN1 MIPOL1 ATM KDM5A SCYL2
ANKRD50 HBP1 TFPI ARHGAP12 RSPRY1 UBR5 FNDC3A CCDC88A POTEC SRGAP2C UBE2W LCORL ERVW-1 NBAS NXNL2 TCF12 HACD3 BCLAF1 CEP350 CHD6 AP002962.1 WDPCP XRN1 TPH2 RP11-153M7.3
LIFR GPBP1 ZNF644 ARID4A PARP15 ZBTB37 FRYL AC008072.1 LCOR MARCKS VPS13B TBL1XR1 DDX3X FNIP1 DMTF1 SEMA6A CSRNP3 TNRC6B PATE4 PTEN ZNF254 USP34 WDR19 EFHC1 NREP
ZBTB41 EIF4B NAV3 TMEM212 SLC25A36 MED23 SLC15A2 SOX6 PAPOLA GPATCH2L TNIK SOS2 TMEM106B PPP1CB ZNF780A TIA1 KDM5B HERC4 TECRL PANK3 CPD PTPRC NHSL1 MEGF10 CADM1
AEBP2 SLC35F1 ZFYVE16 NBPF14 NF1 ACSM2A RGPD6 NLGN4X AKT3 CFAP43 MAP3K2 HSPA13 ATOSA SCN3A SHPRH RIF1 TMEM33 KCNH7 KATNAL1 TMEM47 USP9X APC ANKRD36BP2 SBF2 EIF4G2
ZC3H11D SULT1B1 C3orf70 IGDCC4 FER SNRPGP10 HTN3 VPS13C CPLANE1 SHISA9 NFIB MORF4L2 ARID2 ZKSCAN8 ATP10B UBE3A KIF20B TANC2 HDAC9 EXOC5 ZNF562 INTU ZMYM4 EYS STMN1
